Liocarcinus depurator: curated Gene Ontology annotations
Source: UniProt-GOA
Evidence codes: IDA direct assay

extracellular region (cellular component, GO:0005576)
- P84461 (Hemocyanin subunit 1): located in, IDA
- P84462 (Hemocyanin subunit 2): located in, IDA
- P84460 (Pseudohemocyanin): located in, IDA
